PMC9746818-jciinsight-7-152886-s077.pdf-18-ENSG00000196843 ARID5A
Homo sapiens, Enrichr library Rummagene transcription factors

Study: PMC9746818
Set type: gene sets mined from supplementary tables of open-access papers
Resource: https://rummagene.com/

Genes (38):
- HSF2 (heat shock transcription factor 2)
- CPEB4 (cytoplasmic polyadenylation element binding protein 4)
- DUSP5 (dual specificity phosphatase 5)
- EPC1 (enhancer of polycomb 1)
- ID3 (inhibitor of DNA binding 3)
- DUSP2 (dual specificity phosphatase 2)
- RUNX3 (RUNX family transcription factor 3)
- ARMC8 (armadillo repeat containing 8)
- NFKBIZ (NFKB inhibitor zeta)
- CHD2 (chromodomain helicase DNA binding protein 2)
- ARPC5L (actin related protein 2/3 complex subunit 5 like)
- PPIF (peptidylprolyl isomerase F)
- USPL1 (ubiquitin specific peptidase like 1)
- MAPK6 (mitogen-activated protein kinase 6)
- JMJD6 (jumonji domain containing 6, arginine demethylase and lysine hydroxylase)
- CLK1 (CDC like kinase 1)
- STAM (signal transducing adaptor molecule)
- SKIL (SKI like proto-oncogene)
- B4GALT1 (beta-1,4-galactosyltransferase 1)
- CARD19 (caspase recruitment domain family member 19)
- USP36 (ubiquitin specific peptidase 36)
- BCL2A1 (BCL2 related protein A1)
- ZFP36 (ZFP36 zinc finger CCCH-type)
- SMIM3 (small integral membrane protein 3)
- RBM38 (RNA binding motif protein 38)
- MARCKSL1 (MARCKS like 1)
- SBDS (SBDS ribosome maturation factor)
- FOS (Fos proto-oncogene, AP-1 transcription factor subunit)
- TSPOAP1 (TSPO associated protein 1)
- PRNP (prion protein (Kanno blood group))
- ICAM1 (intercellular adhesion molecule 1)
- PI4K2A (phosphatidylinositol 4-kinase type 2 alpha)
- JDP2 (Jun dimerization protein 2)
- DDIT4 (DNA damage inducible transcript 4)
- ZFP91 (ZFP91 zinc finger protein, atypical E3 ubiquitin ligase)
- RNF103 (ring finger protein 103)
- CHKA (choline kinase alpha)
- EIF1 (eukaryotic translation initiation factor 1)
